regulation of ATP metabolic process
Mus musculus, miEAA, miRPathDB GO Biological process mature

microRNAs (1):
- mmu-miR-2861
